# clumsiness

Organism: Homo sapiens
Source: Harmonizome dataset HPO Gene-Disease Associations
Set type: phenotype
Association: gene-phenotype associations by mapping disease genes to disease phenotypes
Measurement: association by data aggregation

Lack of physical coordination resulting in an abnormal tendency to drop items or bump into objects. (Human Phenotype Ontology, HP_0002312)

Genes (12):
CAPN3, CDKL5, CLN5, CLN8, HEPACAM, MECP2, PLA2G6, SLC52A2, SLC52A3, TPP1, TWNK, UBE3A

Link: http://compbio.charite.de/hpoweb/showterm?id=HP:0002312
